CACAGUG
Mus musculus, miEAA, miRBase Seed family mature

microRNAs (2):
- mmu-miR-6539
- mmu-miR-128-3p
